Organism: Mus musculus
Source: Gene Ontology annotations
Aspect: molecular function
Evidence codes: IDA direct assay; IEA electronic annotation; ISO sequence orthology

Genes annotated directly (6):
- Cd34 (CD34 antigen): enables, IDA PMID:14597732
- Glycam1 (glycosylation dependent cell adhesion molecule 1): enables, IDA PMID:14597732
- Gns (glucosamine (N-acetyl)-6-sulfatase): enables, ISO; IEA
- Rcc1 (regulator of chromosome condensation 1): enables, IEA; ISO
- Smad4 (SMAD family member 4): enables, IEA; ISO
- Sult1a1 (sulfotransferase family 1A, phenol-preferring, member 1): enables, ISO

GO term: sulfate binding
Binding to sulfate, SO4(2-), a negatively charged small molecule.
Identifier: GO:0043199
Parent terms: is a anion binding; is a sulfur compound binding
